Multiple endocrine neoplasia type 2A
Homo sapiens, Enrichr library Rare Diseases AutoRIF Gene Lists

Set type: genes associated with a disease
Resource: https://amp.pharm.mssm.edu/geneshot/

Genes (241):
SRC DAXX PMS2 DMD PTPRA VHL WT1 PAPPA SRI NPY BRCA2 EIF4G1 PTPN6 AKT1 EGFR LUM B3GALT2 TYR NRAS MEN1 GRB10 PNMT NF2 MSC ACCS
SOD1 SDHA PMS1 IRS1 CCNB1 NFKBIA MOS DEPDC5 SRY IRF1 OGFR IL31RA UBB GIP FAP SDHC RNF11 ATRX MT2P1 CALCA SSTR2 SST HP IGF2 GLRX2
RAC1 PTPN11 DBP NGF FGFR4 AP2S1 GFRA4 ZNF22 SCT OSMR CDH1 GFRA1 CDKN1B BOLL CNMD PI3 NF1 POMP IKBKB RET AFP PTH PTEN MNT NODAL
RO60 BRCA1 AMH STK11 PAX8 APCS EXT1 KIT DSP IKBKE MEF2C WNT1 PAH CRK CHUK SIN3A GCM2 NKX2-1 POMC PRB1 BAD FSIP1 PDLIM7 SDHAF2 CASR
ARID1A PIAS1 TMEM127 SDHD CHD8 SSTR1 POLL SHC1 SIN3B VGF BAZ2A MARCO RHOA MVD PTPRJ BCR STS IGF1 TIMP3 TPO CCND1 FES APC TP53 HIF1A
RSPO1 ABO TG SPHK1 GABRR1 PYGM BAX KDR ZNF25 NTRK1 CD34 VIP CBL SHC3 GRB2 EGR1 SDHB SRL CA2 POLE FGG AGA AGT GPI DOK1
MYCL CX3CL1 CDKN2C EGF IRS2 JAK2 BRAF STAT1 GAP43 DNMT1 CDK5 TAT ERG ITCH HIVEP2 MTOR MAOB MKI67 STC1 PGD MIP PPP2R5B GRB7 HPRT1 MLH1
POR NRTN FH PTS HES1 FST SETD2 PGLS NUCLEOLIN BCL2L1 HFE RHO DCC EPAS1 ECD RASSF1 TFF1 TSC2 NOTCH1 REL KRAS CDKN2A GDNF PRKAR1A MIA
KCTD11 FRS2 RELA WRN RBP3 TERT MSH2 JAK1 MAK PRL GCG CEACAM5 CDC73 CASP6 PIAS3 MYC EPHB4 CGA EPO CHGB REN HRAS VEGFA MIB1 GNA11
GCA AIP LPA RB1 CCK GAB1 MBP ESR2 MPG SMS DHFRP1 STAT3 UCHL5 GAN CFTR PTK2
